Organism: Rattus norvegicus
Source: Gene Ontology annotations
Aspect: molecular function
Evidence codes: IBA biological aspect of ancestor; IEA electronic annotation; ISO sequence orthology

Genes annotated directly (1):
- Trmu (tRNA mitochondrial 2-thiouridylase): enables, IEA; IBA; ISO

GO term: tRNA-5-taurinomethyluridine 2-sulfurtransferase activity
Catalysis of 5-taurinomethyluridine in tRNA + a [protein]-S-sulfanylcysteine + ATP + a reduced electron acceptor = a 5-taurinomethyl-2-thiouridine in tRNA + a [protein]-L-cysteine + AMP + an oxidized electron acceptor + diphosphate + H+.
Identifier: GO:0061708
Parent terms: is a sulfurtransferase activity; is a catalytic activity, acting on a tRNA
